Compound: Pregnenolone monosulfate
Species: Homo sapiens
Database: Probes & Drugs

Targets (13):
- TRPM3 (transient receptor potential cation channel subfamily M member 3): activator; biochemical pActivity 4.9
- GRIN2C (glutamate ionotropic receptor NMDA type subunit 2C): cellular pActivity 4.08
- CYP46A1 (cytochrome P450 family 46 subfamily A member 1): biochemical pActivity 5.6
- GLRA2 (glycine receptor alpha 2): antagonist
- GRIN2A (glutamate ionotropic receptor NMDA type subunit 2A): cellular pActivity 4.57
- GLRA1 (glycine receptor alpha 1): antagonist
- GRIN2B (glutamate ionotropic receptor NMDA type subunit 2B): cellular pActivity 4.34
- GABRB3 (gamma-aminobutyric acid type A receptor subunit beta3): cellular pActivity 5.5
- GLRB (glycine receptor beta): antagonist
- GABRA1 (gamma-aminobutyric acid type A receptor subunit alpha1): cellular pActivity 5.5
- GRIN2D (glutamate ionotropic receptor NMDA type subunit 2D): cellular pActivity 4.11
- GABRG2 (gamma-aminobutyric acid type A receptor subunit gamma2): cellular pActivity 5.5
- TRPM1 (transient receptor potential cation channel subfamily M member 1): activator
